# Chordoma

Organism: Homo sapiens
Source: Harmonizome dataset DisGeNET Gene-Disease Associations
Set type: disease
Association: gene-disease associations curated from genetic association studies
Measurement: genetic association by data aggregation from genome-wide association and other genetic association studies

A notochordal cancer that derives_from cellular remnants of the notochord. (Human Disease Ontology, DOID_3302)

Genes (126):
- ABCB1 (ATP binding cassette subfamily B member 1)
- ABCC1 (ATP binding cassette subfamily C member 1 (ABCC1 blood group))
- ACAN (aggrecan)
- ADA (adenosine deaminase)
- AKT1 (AKT serine/threonine kinase 1)
- ALCAM (activated leukocyte cell adhesion molecule)
- AR (androgen receptor)
- ARID4B (AT-rich interaction domain 4B)
- BCL6 (BCL6 transcription repressor)
- BRAF (B-Raf proto-oncogene, serine/threonine kinase)
- BRCA2 (BRCA2 DNA repair associated)
- CASP9 (caspase 9)
- CBR1 (carbonyl reductase 1)
- CD24 (CD24 molecule)
- CD274 (CD274 molecule)
- CD276 (CD276 molecule)
- CD38 (CD38 molecule)
- CDK4 (cyclin dependent kinase 4)
- CDKN2A (cyclin dependent kinase inhibitor 2A)
- CHEK2 (checkpoint kinase 2)
- COL11A2 (collagen type XI alpha 2 chain)
- CSPG4 (chondroitin sulfate proteoglycan 4)
- CTSK (cathepsin K)
- CUX1 (cut like homeobox 1)
- CXCL12 (C-X-C motif chemokine ligand 12)
- DLK1 (delta like non-canonical Notch ligand 1)
- DVL1 (dishevelled segment polarity protein 1)
- EGFR (epidermal growth factor receptor)
- EIF4E (eukaryotic translation initiation factor 4E)
- EPHB2 (EPH receptor B2)
- ESR1 (estrogen receptor 1)
- ETFA (electron transfer flavoprotein subunit alpha)
- ETS2 (ETS proto-oncogene 2, transcription factor)
- EZH2 (enhancer of zeste 2 polycomb repressive complex 2 subunit)
- FCGR3A (Fc gamma receptor IIIa)
- FCGR3B (Fc gamma receptor IIIb)
- FGF2 (fibroblast growth factor 2)
- FGFR1 (fibroblast growth factor receptor 1)
- FHIT (fragile histidine triad diadenosine triphosphatase)
- FLT1 (fms related receptor tyrosine kinase 1)
- FRS2 (fibroblast growth factor receptor substrate 2)
- FSD1 (fibronectin type III and SPRY domain containing 1)
- FSD1L (fibronectin type III and SPRY domain containing 1 like)
- FUBP1 (far upstream element binding protein 1)
- GDE1 (glycerophosphodiester phosphodiesterase 1)
- GFAP (glial fibrillary acidic protein)
- GLI1 (GLI family zinc finger 1)
- GSK3B (glycogen synthase kinase 3 beta)
- HAVCR2 (hepatitis A virus cellular receptor 2)
- HCLS1 (hematopoietic cell-specific Lyn substrate 1)
- HIF1A (hypoxia inducible factor 1 subunit alpha)
- HOXA10 (homeobox A10)
- HPGD (15-hydroxyprostaglandin dehydrogenase)
- IDH1 (isocitrate dehydrogenase (NADP(+)) 1)
- IFNG (interferon gamma)
- IGF1 (insulin like growth factor 1)
- IL2RB (interleukin 2 receptor subunit beta)
- INSM1 (INSM transcriptional repressor 1)
- KDR (kinase insert domain receptor)
- KHDRBS1 (KH RNA binding domain containing, signal transduction associated 1)
- KHSRP (KH-type splicing regulatory protein)
- KIT (KIT proto-oncogene, receptor tyrosine kinase)
- KRAS (KRas proto-oncogene, GTPase)
- KRT19 (keratin 19)
- KRT8 (keratin 8)
- LGALS9 (galectin 9)
- LIF (LIF interleukin 6 family cytokine)
- LYST (lysosomal trafficking regulator)
- MAPK1 (mitogen-activated protein kinase 1)
- MDM4 (MDM4 regulator of p53)
- MET (MET proto-oncogene, receptor tyrosine kinase)
- MGMT (O-6-methylguanine-DNA methyltransferase)
- MKI67 (marker of proliferation Ki-67)
- MMP1 (matrix metallopeptidase 1)
- MN1 (MN1 proto-oncogene, transcriptional regulator)
- MSH3 (mutS homolog 3)
- MTNR1B (melatonin receptor 1B)
- MTOR (mechanistic target of rapamycin kinase)
- MUC1 (mucin 1, cell surface associated)
- MYC (MYC proto-oncogene, bHLH transcription factor)
- NBN (nibrin)
- NGF (nerve growth factor)
- NTRK1 (neurotrophic receptor tyrosine kinase 1)
- PARP1 (poly(ADP-ribose) polymerase 1)
- PDGFRA (platelet derived growth factor receptor alpha)
- PDGFRB (platelet derived growth factor receptor beta)
- PDPN (podoplanin)
- PGR (progesterone receptor)
- PIK3CA (phosphatidylinositol-4,5-bisphosphate 3-kinase catalytic subunit alpha)
- PIK3CB (phosphatidylinositol-4,5-bisphosphate 3-kinase catalytic subunit beta)
- PIK3CD (phosphatidylinositol-4,5-bisphosphate 3-kinase catalytic subunit delta)
- PIK3CG (phosphatidylinositol-4,5-bisphosphate 3-kinase catalytic subunit gamma)
- PLAU (plasminogen activator, urokinase)
- PSIP1 (PC4 and SRSF1 interacting protein 1)
- PTEN (phosphatase and tensin homolog)
- PTP4A3 (protein tyrosine phosphatase 4A3)
- PTPA (protein phosphatase 2 phosphatase activator)
- RDX (radixin)
- RNF144B (ring finger protein 144B)
- SALL3 (spalt like transcription factor 3)
- SIGLEC7 (sialic acid binding Ig like lectin 7)
- SLC29A2 (solute carrier family 29 member 2)
- SMAD3 (SMAD family member 3)
- SMARCB1 (SWI/SNF related BAF chromatin remodeling complex subunit B1)
- SMR3B (submaxillary gland androgen regulated protein 3B)
- SNAI2 (snail family transcriptional repressor 2)
- SOX2 (SRY-box transcription factor 2)
- SOX9 (SRY-box transcription factor 9)
- SRY (sex determining region Y)
- STAT3 (signal transducer and activator of transcription 3)
- STATH (statherin)
- TBC1D9 (TBC1 domain family member 9)
- TBX1 (T-box transcription factor 1)
- TBXT (T-box transcription factor T)
- TCF3 (transcription factor 3)
- TGFA (transforming growth factor alpha)
- TGFB1 (transforming growth factor beta 1)
- TNF (tumor necrosis factor)
- TNFRSF10B (TNF receptor superfamily member 10b)
- TNFRSF1B (TNF receptor superfamily member 1B)
- TP53 (tumor protein p53)
- TRIM11 (tripartite motif containing 11)
- TRIP13 (thyroid hormone receptor interactor 13)
- TSC1 (TSC complex subunit 1)
- TSC2 (TSC complex subunit 2)
- YBX1 (Y-box binding protein 1)

Link: https://www.disgenet.org/browser/0/1/0/C0008487
